Organism: Homo sapiens
Source: Enrichr library ARCHS4 Kinases Coexp
Set type: genes whose expression correlates most with the named gene across public RNA-seq samples
Resource: http://amp.pharm.mssm.edu/archs4

Genes (299):
ABCD1, ABTB1, ACE, ACP5, ACSL5, ADA2, ADAM8, ADAMDEC1, ADGRE2, ADTRP, AKNA, ALOX5, AMPD3, ANO9, ANPEP, ANXA11, AOC1, AP5B1, AQP9, ARAP1, ARHGAP27, ARHGAP30, ARHGAP45, ARRB2, B3GNT3,
B3GNT8, BCL3, BCL6, BTNL3, BTNL8, C1QA, C1QC, C3AR1, C5AR1, CANT1, CAPG, CASP4, CBLC, CCR1, CCR5, CD14, CD163, CD163L1, CD4, CD68, CDHR5, CDX2, CEACAM3, CEBPB, CES2,
CHMP4B, CHP2, CHST15, CLDN23, CLDN4, CLDN7, CLEC4E, CLEC7A, CLRN3, CMKLR1, CORO1B, COXFA4L3, CREG1, CSF1R, CSF2RB, CSTB, CTDSP1, CTSB, CTSD, CTSH, CTSL, CTSS, CTSZ, CXCL16, CYBA,
CYBB, CYP27A1, CYTH4, DGAT1, DNM2, DTX2, EFHD2, EHBP1L1, EHD1, ELMO3, EMILIN2, EPCAM, EPS8L2, EPS8L3, FBRS, FCER1G, FCGBP, FCGR2B, FGR, FMNL1, FOLR2, FPR3, FTL, FUCA1, FUT3,
FXYD3, GAA, GAK, GALNT3, GBP2, GGT6, GK, GM2A, GMIP, GPA33, GPR68, GPR84, GPSM3, GRB2, GRN, GUCY2C, HCK, HCLS1, HK3, HLA-A, HLA-B, HLA-E, HMOX1, ICAM1, IER3,
IFI30, IFNGR2, IL13RA1, IL17RA, IL1R2, IL4R, IL6R, ISX, ITGAM, ITGAX, ITGB2, ITM2B, KCNE3, KCNQ1, KHNYN, KLF5, LAD1, LAMP1, LAPTM5, LASP1, LGALS4, LGALS9, LGMN, LHFPL2, LILRA6,
LILRB2, LILRB3, LILRB4, LILRB5, LIMK2, LITAF, LRP10, LRRC25, LYN, MAFB, MAN2B1, MAP2K3, MAP3K11, METRNL, MGAT1, MISP, MMP19, MMP9, MOGAT2, MUC13, MVP, MXD1, MYD88, MYH14, MYO1A,
MYO1D, MYO1F, MYO9B, NADK, NBEAL2, NCF1C, NCF2, NCF4, NFAM1, NFKB2, NINJ1, NLRP6, NPC2, NPL, OGFR, OSCAR, PARP12, PGAP6, PHGR1, PIK3R5, PILRA, PLA2G7, PLAUR, PLEKHM1, PLEKHO2,
PPARD, PPM1M, PPP1R18, PRKCD, PRR15L, PRSS8, PSAP, PSD4, PTAFR, PTPRH, PTPRJ, RAB20, RAB43, RAB7B, RAPGEF1, RASSF5, RBM47, RELB, RIPK3, RNASE1, RNF149, RNF19B, RNPEPL1, RPS6KA1, RXRA,
S100A11, SBNO2, SCAMP2, SDCBP2, SECTM1, SELENOP, SGPP2, SH3BP1, SH3BP2, SIGLEC1, SIGLEC9, SIRPA, SLAMF8, SLC11A1, SLC12A9, SLC15A3, SLC16A3, SLC31A2, SLC36A1, SLC37A2, SLC43A2, SLC49A3, SLC6A6, SLC7A7, SLC8B1,
SPHK1, SPI1, SPINT1, SQOR, SRC, ST14, STAB1, STAT6, STK40, STXBP2, SUSD6, TAP1, TBC1D2, TCIRG1, TDP2, TEP1, THBD, THEMIS2, TICAM1, TLR2, TMBIM1, TMEM127, TMEM150B, TMEM45B, TMEM51,
TMEM54, TNFAIP2, TNFRSF14, TNFRSF1A, TNFRSF1B, TNFSF13, TNIP1, TOM1, TREM2, TRIM25, TSPAN8, TYMP, TYROBP, UNC93B1, USH1C, VASP, VAV1, VDR, VSIG4, VSIR, ZBTB7B, ZC3H12A, ZDHHC18, ZZEF1

Set: MAPK13 human kinase ARCHS4 coexpression
